Compound: PD138934
Species: Homo sapiens
Database: Probes & Drugs

Targets (4):
- CAVIN4 (caveolae associated protein 4): covalent
- MURB: covalent
- MURD: covalent
- MURE: covalent
